# UGCCUGU

Organism: Mus musculus
Source: miEAA, miRBase Seed family mature

microRNAs (1):
mmu-miR-6908-5p
